Organism: Gallus gallus
Source: Gene Ontology annotations
Aspect: molecular function
Evidence codes: IBA biological aspect of ancestor; IEA electronic annotation

Genes annotated directly (2):
- FAR1 (fatty acyl-CoA reductase 1): enables, IEA; IBA
- FAR2 (fatty acyl-CoA reductase 2): enables, IEA

GO term: alcohol-forming very long-chain fatty acyl-CoA reductase (NADP+) activity
Catalysis of the reaction: a very long-chain fatty acyl-CoA + 2 NADPH + 2 H+ = a very long-chain primary fatty alcohol + 2 NADP+ + CoA.
Identifier: GO:0080019
Synonyms: fatty acyl CoA reductase (alcohol-forming) activity; fatty acyl-CoA reductase (alcohol-forming) activity
Parent terms: is a oxidoreductase activity, acting on the aldehyde or oxo group of donors, NAD or NADP as acceptor
